Set: Craniopharyngioma
Species: Homo sapiens
Database: Enrichr library Rare Diseases GeneRIF ARCHS4 Predictions
Set type: genes associated with a disease
Resource: https://www.ncbi.nlm.nih.gov/gene/about-generif

Genes (200):
ABCC1, ABCD1, ABTB2, ACOD1, ADAM9, ADM, ADORA2A, AMPD3, ANO6, ANPEP, ANXA5, ARHGAP31, ARHGEF11, ATF3, ATP13A3, B4GALT1, B4GALT5, BATF2, BCL3, C1QC, CASP5, CCL2, CCL3, CCL3L3, CCR5,
CCRL2, CD163, CD274, CD40, CD44, CD68, CD80, CD83, CDKN1A, CDKN2B, CEBPB, CHMP4B, CLCF1, CLDN23, CLEC5A, CLIC4, CMPK2, COXFA4L3, CREG1, CSF3, CTNNA1, CTNND1, CTSB, CTSL, CTSZ,
CXCL1, CXCL11, CXCL16, CXCL2, CXCL3, CXCL8, CYFIP1, CYP1B1, CYP27B1, DHX58, DOT1L, DRAM1, DSE, DUSP5, EHD1, EHD4, EMILIN2, EPOP, ETV3, FCGRT, FFAR3, FLVCR2, FNDC3B, FNIP2, FOSL2,
FTH1, FTL, GBP1, GCH1, GM2A, GNG12, GNS, GPR132, GPR137B, GPR31, GPR84, GRAMD1A, GRN, HELZ2, HEXB, HK2, ICAM1, IER3, IFIH1, IFIT3, IFNGR2, IL10, IL13RA1, IL15RA, IL1B,
IL1RN, IL27, IL6, INSIG1, IRAK2, ITPKC, KMO, LACTB, LAMP1, LAP3, LHFPL2, LILRA3, LILRB2, LILRB4, LIMA1, MAPKAPK2, METRNL, MMP14, MMP19, MSC, MYO1E, MYOF, NBN, NECTIN2, NEURL3,
NFE2L2, NFKB1, NFKB2, NFKBIE, NINJ1, NIPAL4, NOTCH2, NPC2, OASL, PDCD1LG2, PFKFB3, PI4K2B, PIM3, PLAUR, PLCB3, PML, PPIF, PTGS2, PTPN1, PTX3, PVR, PXDC1, RAB20, RAB7B, RASL11A,
RELB, RIPK1, RNF19B, RP11-12A2.1, RSAD2, S100A11, SBNO2, SDC4, SERPINB2, SH3PXD2B, SIGLEC1, SLAMF7, SLC15A3, SLC2A6, SLC43A2, SLC43A3, SMAD7, SNX9, SOCS1, SOCS3, SOD2, SPHK1, SPSB1, SQOR, SRC,
TICAM1, TIPARP, TJP2, TM9SF3, TMEM185B, TMEM51, TMEM63B, TNF, TNFAIP2, TNFSF9, TNIP1, TNIP3, TNS3, TOM1, TPM4, TRAF1, TRIM25, TRIP10, UBE2Z, USP12, XXBAC-BPG116M5.17, ZC3H12A, ZDHHC5, ZNFX1, ZNRF2
